# Charcot-Marie-Tooth disease X-linked recessive 5

Organism: Homo sapiens
Source: Alliance of Genome Resources disease annotations
Evidence codes: IAGP association of genotype and phenotype; IEA electronic annotation

A Charcot-Marie-Tooth disease X-linked that has material basis in loss-of-function mutation in the PRPS1 gene on chromosome Xq22.

Associated genes (4):
- PRPS1 (phosphoribosyl pyrophosphate synthetase 1): implicated via orthology, IEA based on prps1a (Dre) | implicated, IAGP
- PRPS1L1 (phosphoribosyl pyrophosphate synthetase 1 like 1): implicated via orthology, IEA based on prps1a (Dre)
- PRPSAP2 (phosphoribosyl pyrophosphate synthetase associated protein 2): implicated via orthology, IEA based on PRS1 (Sce)
- PRPSAP1 (phosphoribosyl pyrophosphate synthetase associated protein 1): implicated via orthology, IEA based on PRS1 (Sce)

Identifier: DOID:0110210
Synonyms: CMT5X; CMTX5; Familial opticoacoustic nerve degeneration and polyneuropathy; Optic atrophy, hearing loss, and peripheral neuropathy, autosomal recessive; Optic atrophy, neural deafness, and distal neurogenic amyotrophy; Optic atrophy, polyneuropathy, and deafness
Parent terms: is a Charcot-Marie-Tooth disease type X; is a cortical deafness; is a X-linked recessive disease; is a Hereditary Optic Atrophies; is a atrophic muscular disease
